Organism: Mus musculus
Source: Gene Ontology annotations
Aspect: molecular function
Evidence codes: IEA electronic annotation; ISO sequence orthology

Genes annotated directly (1):
- Heyl (hairy/enhancer-of-split related with YRPW motif-like): enables, IEA; ISO

GO term: AF-1 domain binding
Binding to an AF-1 protein domain, a ligand-independent transactivation domain which is required for the full transcriptional activity of the receptor.
Identifier: GO:0050683
Parent terms: is a protein domain specific binding
